Organism: Bos taurus
Source: Gene Ontology annotations
Aspect: biological process
Evidence codes: IBA biological aspect of ancestor; IDA direct assay; IEA electronic annotation; ISS sequence or structural similarity

Genes annotated directly (5):
- SCRN1 (secernin 1): involved in, IDA PMID:12221138
- MIA3 (MIA SH3 domain ER export factor 3): involved in, IEA; ISS
- CCL3 (chemokine (C-C motif) ligand 3): involved in, ISS
- EXOC3L1 (exocyst complex component 3 like 1): involved in, IEA; IBA; ISS
- NLRP5 (NLR family pyrin domain containing 5): involved in, ISS

Genes annotated directly: involved in, IBA (32):
CADPS2, EXOC5, EXOC6, G3MYK6, RAB11A, RAB13, RAB15, RAB25, RAB27B, RAB3B, RAB3C, RAB40B, RAB8A, RAB8B, SCAMP2, SCAMP3, SCAMP4, SCAMP5, SNAP25, SNAP29, SNAP47, STX17, STX19, STX1A, STX1B,
STX4, STXBP5L, SYTL3, SYTL5, VAMP7, WASHC1, WASHC3

Genes annotated directly: involved in, IEA; IBA (6):
- EXOC3L2 (exocyst complex component 3 like 2)
- EXOC2 (exocyst complex component 2)
- SYTL2 (synaptotagmin like 2)
- LOC112443175 (tumor necrosis factor alpha-induced protein 2)
- EXOC3L4 (exocyst complex component 3 like 4)
- EXOC3 (exocyst complex component 3)

Genes annotated directly: involved in, IEA (15):
- CCL5 (C-C motif chemokine ligand 5)
- CCL8 (chemokine (C-C motif) ligand 8)
- CDK16 (cyclin dependent kinase 16)
- EXOC1 (exocyst complex component 1)
- EXOC4 (exocyst complex component 4)
- EXOC7 (exocyst complex component 7)
- EXOC8 (exocyst complex component 8)
- RIMS1
- RIMS2
- RIMS3
- RIMS4
- SNAP23 (synaptosome associated protein 23)
- SYCN (syncollin)
- SYTL1 (synaptotagmin like 1)
- TNFAIP2 (TNF alpha induced protein 2)

Further genes annotated to more specific terms (65):
- RAB44 (RAB44, member RAS oncogene family)
- GRP (gastrin releasing peptide)
- RPH3A (rabphilin 3A)
- SV2A (synaptic vesicle glycoprotein 2A)
- CORO1A (coronin 1A)
- AGT (angiotensinogen)
- PLEK (pleckstrin)
- ABCA12 (ATP binding cassette subfamily A member 12)
- TMEM79 (transmembrane protein 79)
- SYT1 (synaptotagmin 1)
- SYN2 (synapsin II)
- RAB11FIP5 (RAB11 family interacting protein 5)
- SCN11A (sodium voltage-gated channel alpha subunit 11)
- SDF4 (stromal cell derived factor 4)
- CPLX4 (complexin 4)
- SYNGR2 (synaptogyrin 2)
- RAB31 (RAB31, member RAS oncogene family)
- ARL8B (ADP ribosylation factor like GTPase 8B)
- VAMP2 (vesicle associated membrane protein 2)
- SYT8 (synaptotagmin 8)
- STXBP2 (syntaxin binding protein 2)
- TSPAN18 (tetraspanin 18)
- MYH9 (myosin heavy chain 9)
- GNAI1 (G protein subunit alpha i1)
- S100A12 (S100 calcium binding protein A12)
- STXBP1 (syntaxin binding protein 1)
- SYNGR3 (synaptogyrin 3)
- FCER1G (Fc epsilon receptor Ig)
- SYT7 (synaptotagmin 7)
- VAMP8 (vesicle associated membrane protein 8)
- NKG7 (natural killer cell granule protein 7)
- PPFIA3 (PTPRF interacting protein alpha 3)
- RPH3AL (rabphilin 3A like (without C2 domains))
- RAB26 (RAB26, member RAS oncogene family)
- CPLX1 (complexin 1)
- S100A13 (S100 calcium binding protein A13)
- UNC13C (unc-13 homolog C)
- RAB3A (RAB3A, member RAS oncogene family)
- STXBP3 (syntaxin binding protein 3)
- NR4A3 (nuclear receptor subfamily 4 group A member 3)
- RAB11B (RAB11B, member RAS oncogene family)
- STX3 (syntaxin 3)
- PPP3CB (protein phosphatase 3 catalytic subunit beta)
- CPLX2 (complexin 2)
- SCIN (scinderin)
- KIT (KIT proto-oncogene, receptor tyrosine kinase)
- CADPS (calcium dependent secretion activator)
- STX11 (syntaxin 11)
- CLNK (cytokine dependent hematopoietic cell linker)
- GNAQ (G protein subunit alpha q)
- LOC786363 (tumor susceptibility gene 101 protein)
- SACM1L (SAC1 like phosphatidylinositide phosphatase)
- CHGA (chromogranin A)
- SYK (spleen associated tyrosine kinase)
- GPR15LG (G protein-coupled receptor 15 ligand)
- SYNGR4 (synaptogyrin 4)
- NKD2 (NKD inhibitor of WNT signaling pathway 2)
- TRAPPC11 (trafficking protein particle complex subunit 11)
- OTOF (otoferlin)
- MYH10 (myosin heavy chain 10)
- RAB11FIP2 (RAB11 family interacting protein 2)
- CPLX3 (complexin 3)
- TMED10 (transmembrane p24 trafficking protein 10)
- EQTN (equatorin)
- SNCA (synuclein alpha)

GO term: exocytosis
A process of secretion by a cell that results in the release of intracellular molecules (e.g. hormones, matrix proteins) contained within a membrane-bounded vesicle. Exocytosis can occur either by full fusion, when the vesicle collapses into the plasma membrane, or by a kiss-and-run mechanism that involves the formation of a transient contact, a pore, between a granule (for example of chromaffin cells) and the plasma membrane. The latter process most of the time leads to only partial secretion of the granule content. Exocytosis begins with steps that prepare vesicles for fusion with the membrane (tethering and docking) and ends when molecules are secreted from the cell.
Identifier: GO:0006887
Synonyms: vesicle exocytosis
Parent terms: is a vesicle-mediated transport; is a secretion by cell
Child terms with annotated genes: constitutive secretory pathway (2); regulated exocytosis (70); exocytic insertion of neurotransmitter receptor to postsynaptic membrane (2); exocytic process (15); exosomal secretion (1)
